# Sarcoglycan-sarcospan-syntrophin-dystrobrevin complex (mouse)

Organism: Mus musculus
Source: Enrichr library CORUM
Set type: subunits of a protein complex or assembly
Resource: http://mips.helmholtz-muenchen.de/genre/proj/corum/

Genes (9):
- Sspn (sarcospan)
- Sgcd (sarcoglycan, delta (dystrophin-associated glycoprotein))
- Sgcg (sarcoglycan, gamma (dystrophin-associated glycoprotein))
- Sgcb (sarcoglycan, beta (dystrophin-associated glycoprotein))
- Dtna (dystrobrevin alpha)
- Sgca (sarcoglycan, alpha (dystrophin-associated glycoprotein))
- Snta1 (syntrophin, acidic 1)
- Dtnb (dystrobrevin, beta)
- Sntb1 (syntrophin, basic 1)
